EBNA1BP2 (EBNA1 binding protein 2)
Homo sapiens, GTRD 20.06

Method: at least one ChIP-seq meta-cluster of the factor in the promoter, -1000 to +100 bp from the transcription start site

Bound genes (429):
ABCB9, ABCC1, ABCC5, ABCD3, AC004054.1, AC004825.2, AC007948.1, AC009522.1, AC011500.3, AC024909.1, AC068987.2, AC079447.1, AC092468.1, AC096759.1, AC102945.1, AC105935.2, AC124276.1, AC245140.2, ACE, ACSM3, ACTN4, ADAM15, ADNP2, AF129408.1, AF213884.3,
AGA, AGAP1, AGL, AGTPBP1, AHNAK, AKAP1, AKAP11, AL109811.4, AL355097.1, AL356966.1, ALG5, ALKBH6, ALPK2-AS1, AMACR, ANKRD13D, ANTKMT, ANXA2R-AS1, ASB1, ASF1B, ASPHD1, ATG4C, ATP13A1, ATP8B3, ATXN7L1, AZGP1,
BBIP1, BCL6, BORCS8, BRWD1, BX323046.1, C11orf24, C11orf58, C16orf89, C19orf81, C2orf15, C2orf92, CACNA1D, CACNA2D2, CAMKMT, CCL4L2, CDC7, CDK5RAP1, CFAP221, CHCHD6, CIPC, CIZ1, CLPTM1L, CLSTN3, CLXN, CMPK2,
COL2A1, COMT, COQ8A, CPVL, CREBRF, CTNNA1, CUX1, CYBRD1, DAG1, DARS1, DCLRE1B, DDHD1, DHRS7, DIDO1, DIP2A, DMRTA2, DNAAF1, DNAH12, DNAJC6, DNM1, DOC2B, DPM1, DROSHA, DSG1, DYNC1I1,
DYNLRB2, EFNA5, EHD4, EMCN, ENO3, ENSG00000064489, ENSG00000182257, ENSG00000203546, ENSG00000221031, ENSG00000223962, ENSG00000224565, ENSG00000225969, ENSG00000226677, ENSG00000227938, ENSG00000228512, ENSG00000231005, ENSG00000231770, ENSG00000233871, ENSG00000236431, ENSG00000236847, ENSG00000237643, ENSG00000238141, ENSG00000238287, ENSG00000240006, ENSG00000241990,
ENSG00000243766, ENSG00000248101, ENSG00000249577, ENSG00000249996, ENSG00000251001, ENSG00000251334, ENSG00000253582, ENSG00000254762, ENSG00000257327, ENSG00000258290, ENSG00000261202, ENSG00000261457, ENSG00000263884, ENSG00000266955, ENSG00000267001, ENSG00000269110, ENSG00000269954, ENSG00000271631, ENSG00000272172, ENSG00000272917, ENSG00000275437, ENSG00000276609, ENSG00000278879, ENSG00000279306, ENSG00000279358,
ENSG00000282413, EPC2, ERAP1, ERF, ERI3, ETNK1, ETNK1-DT, ETV5, EXO5, EXOSC8, FAIM, FAM117A, FARP2, FBXO8, FCMR, FCRLB, FKBP9P1, FOXP2, FUT4, G3BP2, GABRA6, GABRB2, GCK, GCKR, GCNT2,
GFOD2, GFRA2, GIMAP5, GIPR, GIT1, GLRA1, GNA11, GPA33, GPAT4, GPATCH1, GRAMD2B, GRK1, GRPR, GSDME, GTF3A, GUSBP5, HAPSTR1, HAVCR2, HCFC1R1, HECTD1, HGS, HLCS, HMGN1, HNRNPK, HNRNPU,
HPCAL1, ICE1, IDO1, IFNLR1, IFT27, IGF1R, IGFBP2, IGFLR1, IL20, IL6R, INPP5F, INPPL1, INSL6, INTS12, IQCH, IRAG2, IRF1, ITGB1-DT, ITPKB, ITPR2, KAT7, KCNJ13, KIAA0319, KRIT1, KRTAP8-1,
LAIR1, LAIR2, LAMB1, LARS1, LENEP, LINC00052, LINC00567, LINC01629, LINC01852, LINC02931, LNCATV, LOC101927572, LOC101928965, LRRC75B, LYL1, MAK, MAP3K2, MAP3K2-DT, MBD3, MBL1P, MCRS1, MED24, MFN1, MFRP, MIGA2,
MIR3199-2, MIR34AHG, MIR4446, MIR4760, MIR646, MIR9-1HG, MMACHC, MOK, MTCO1P23, MTHFD2, MTHFSD, MYO10, MYO1C, MYPOP, MZF1, NDUFA10, NEK6, NF2, NFE2L3, NFKB1, NME2, NMNAT2, NOTCH3, NRXN3, NSMF,
NT5DC3, NUDC, NUDCD1, NXN, OSBPL9, OSTC, OXR1, PABIR1, PAG1, PHLDB2, PIGC, PIGR, PITPNB, PITPNM2-AS1, PIWIL4, PLA2G4E-AS1, POU2AF1, PPP1R10, PPP2CB, PPP3CC, PRDM4, PREPL, PRPF40B, PSME3IP1, PSMG1,
PTCD3, PTPRS, QTMAN, R3HCC1L, RAB1B, RAB40B, RAPGEF4, RASGEF1C, RBM22, RBP5, RCC1, RELB, RFC1, RFXANK, RGMA, RLIG1, RN7SL144P, RN7SL260P, RN7SL282P, RN7SL448P, RNA5SP451, RNF145, RNF187, RNU6-269P, RNU6-626P,
RNU7-182P, RPL10, RPL23AP79, RPL26L1, RPL26L1-AS1, RPL28, RPL7AP75, RSAD2, RSPRY1, RTF2, SACK1F, SAMD4A, SELENOK, SEMA4D, SETDB1, SGK1, SGTA, SH2D2A, SH3BP4, SHOC2, SIDT1, SLC14A1, SLC1A2-AS2, SLC23A2, SLC25A37,
SLC26A7, SLC27A1, SLC2A9, SLC38A2, SLC39A3, SLC39A8, SLC43A2, SLC6A1, SMARCA2, SMTN, SNHG3, SNORD13, SNRPF, SNTG2, SOX13, SPATA6, SPC24, SPTAN1, SRC, SRSF10, SSB, SSPOP, STIM1, STRN4, STX17,
STX18, SVIP, SYT16, SYVN1, TAB2, TAB3, TAF1C, TARDBP, TARS3, TENT5C-DT, TEX41, TGS1, THBS4, THSD1, TMBIM1, TMEM216, TMEM238, TMEM68, TMF1, TMSB15B, TNFAIP8, TNRC6B, TOR2A, TRANK1, TRAPPC12,
TRAV6, TRIM14, TRIM3, TTC28-AS1, TTC7A, TTI2, TXNRD2, TYK2, UBE2D3, ULK1, UROD, USP43, UXS1, VSIG10, VTI1A, WNK2, XPO7, XRCC1, Y_RNA, ZBTB48, ZNF107, ZNF146, ZNF268, ZNF331, ZNF34,
ZNF565, ZNF626, ZNF696, ZNF85
